Organism: Homo sapiens
Source: Harmonizome dataset DGIdb Drug Targets 2026
Set type: drug
Association: protein-drug associations by data aggregation and curation
Measurement: association by data aggregation

Genes (14):
- CCNB1 (cyclin B1)
- WEE1 (WEE1 G2 checkpoint kinase)
- XBP1 (X-box binding protein 1)
- APOBEC3G (apolipoprotein B mRNA editing enzyme catalytic subunit 3G)
- ESR1 (estrogen receptor 1)
- POLI (DNA polymerase iota)
- SMAD3 (SMAD family member 3)
- ATXN2 (ataxin 2)
- ATAD5 (ATPase family AAA domain containing 5)
- IDH1 (isocitrate dehydrogenase (NADP(+)) 1)
- MAPT (microtubule associated protein tau)
- GMNN (geminin DNA replication inhibitor)
- VDR (vitamin D receptor)
- EHMT2 (euchromatic histone lysine methyltransferase 2)

Set: PROTOAPIGENONE
Link: https://dgidb.org/results?searchType=drug&searchTerms=PROTOAPIGENONE
